Set: disorganized long bone epiphyseal plate
Species: Mus musculus (genes given as human orthologs)
Database: Harmonizome dataset MPO Gene-Phenotype Associations
Description: a lack of the regular arrangement of the cells or zones of the epiphyseal plate (Mammalian Phenotype Ontology, MP_0006397)
Link: http://www.informatics.jax.org/searches/Phat.cgi?id=MP:0006397
Set type: phenotype
Association: gene-phenotype associations from phenotyping studies of knockout mice
Measurement: association by various assays depending on phenotype

Genes (21):
- ACP5 (acid phosphatase 5, tartrate resistant)
- ARSB (arylsulfatase B)
- ATF2 (activating transcription factor 2)
- BPNT2 (3'(2'), 5'-bisphosphate nucleotidase 2)
- CCN2 (cellular communication network factor 2)
- COL11A2 (collagen type XI alpha 2 chain)
- COL2A1 (collagen type II alpha 1 chain)
- CRTAP (cartilage associated protein)
- CSGALNACT1 (chondroitin sulfate N-acetylgalactosaminyltransferase 1)
- CYP27B1 (cytochrome P450 family 27 subfamily B member 1)
- DYM (dymeclin)
- FGFR3 (fibroblast growth factor receptor 3)
- FOS (Fos proto-oncogene, AP-1 transcription factor subunit)
- HSPG2 (heparan sulfate proteoglycan 2)
- IFT80 (intraflagellar transport 80)
- KIF3A (kinesin family member 3A)
- NLRP3 (NLR family pyrin domain containing 3)
- NPPC (natriuretic peptide C)
- NPR2 (natriuretic peptide receptor 2)
- PHEX (phosphate regulating endopeptidase X-linked)
- VDR (vitamin D receptor)
